Phenotype: Fetal fifth finger clinodactyly
Species: Homo sapiens
Database: Human Phenotype Ontology gene annotations
Description: Fifth finger clinodactyly is defined by a hypoplastic or absent mid-phalanx of the fifth digit. Ultrasound identification of the fetal hand must first be undertaken and then appropriate magnification accomplished. The evaluation requires stretching of the 5 fingers. The diagnosis is established when the middle phalanx of the fifth finger is markedly smaller than normal or absent, which often causes the finger to be curved inward (PMID:16100637).
Identifier: HP:0011431
Synonyms: Foetal fifth finger clinodactyly
Parent terms: is a Fetal ultrasound soft marker; is a Abnormal fetal skeletal morphology

Genes with this phenotype in their diseases (2):
- MED16 (mediator complex subunit 16): Guillouet-Gordon syndrome (OMIM:621220, 1/1)
- PTBP1 (polypyrimidine tract binding protein 1): STAD syndrome (OMIM:621495, 1/23)
